Regulator: mmu-miR-718 (microRNA 718)
Species: Mus musculus
Database: RegNetwork

Targets (68):
Aars1, Abi3, Adam15, Adamts8, Ankrd13b, Anks1b, Arfgef2, Atg4d, Bad, BC021785, Bcl11a, Ca7, Camta2, Ccdc183, Cnnm3, Col2a1, Csnk1g2, Ddx49, Dnaja3, Dolpp1, Dpf1, Dusp13, E230015B07Rik, Eeig2, Eml2,
Fgf14, Fgfbp3, Ggt7, Hcfc1r1, Hoxb8, Hoxd10, Igdcc4, Itsn1, Izumo1, Jag2, Kcnq2, Lrrk1, Mill1, Mll2, Mpdu1, Nfyb, Nppc, Nrxn2, Ntpcr, Pde1b, Pgbd1, Phf21a, Pik3r2, Plcl2, Polr2h,
Popdc2, Psmd3, Relch, Rhob, Scrt1, Sema4g, Sema6b, Shroom1, Smg6, Taok2, Tbx1, Thpo, Tm9sf2, Tmem107, Ubn2, Usp38, Zeb2os, Zfp287
